GO term: Pyrin domain binding
Species: Canis lupus familiaris
Database: Gene Ontology annotations
Description: Binding to a Pyrin (PAAD/DAPIN) domain, a protein-protein interaction domain that has the same fold as the Death domain.
Identifier: GO:0032090
Synonyms: DAPIN domain binding; PAAD domain binding
Parent terms: is a protein domain specific binding
Aspect: molecular function
Evidence codes: IEA electronic annotation

Genes annotated directly (1):
- PYCARD (PYD and CARD domain containing): enables, IEA
